GO term: protein localization to myelin sheath abaxonal region
Species: Mus musculus
Database: Gene Ontology annotations
Description: Any process in which a protein is transported to, and/or maintained in, the abaxonal region of the myelin sheath. The abaxonal region is the region of the myelin sheath furthest from the axon.
Identifier: GO:0035750
Synonyms: protein localisation to myelin sheath abaxonal region
Parent terms: is a intracellular protein localization
Aspect: biological process
Evidence codes: IMP mutant phenotype

Genes annotated directly (1):
- Pals1 (protein associated with LIN7 1, MAGUK family member): involved in, IMP PMID:20237282
